Organism: Arabidopsis thaliana
Source: Gene Ontology annotations
Aspect: cellular component
Evidence codes: IBA biological aspect of ancestor; NAS non-traceable author statement

Genes annotated directly (13):
- AT1G79090 (topoisomerase II-associated protein): part of, NAS PMID:23620288
- AT3G22270 (Topoisomerase II-associated protein PAT1): part of, NAS PMID:23620288
- AT4G14990 (Topoisomerase II-associated protein PAT1): part of, NAS PMID:23620288
- emb1644 (Small nuclear ribonucleoprotein family protein): part of, NAS PMID:23620288
- EMB2816 (Small nuclear ribonucleoprotein family protein): part of, NAS PMID:23620288; IBA
- LSM1A (Small nuclear ribonucleoprotein family protein): part of, NAS PMID:23620288; IBA
- LSM1B (Small nuclear ribonucleoprotein family protein): part of, NAS PMID:23620288; IBA
- LSM2 (Small nuclear ribonucleoprotein family protein): part of, NAS PMID:23620288; IBA
- LSM3A (Small nuclear ribonucleoprotein family protein): part of, NAS PMID:23620288; IBA
- LSM3B (Small nuclear ribonucleoprotein family protein): part of, NAS PMID:23620288; IBA
- LSM6A (Small nuclear ribonucleoprotein family protein): part of, NAS PMID:23620288
- LSM6B (Small nuclear ribonucleoprotein family protein): part of, NAS PMID:23620288
- SAD1 (Small nuclear ribonucleoprotein family protein): part of, NAS PMID:23620288; IBA

GO term: Lsm1-7-Pat1 complex
A conserved, heteroheptameric, cytoplasmic protein complex composed of Lsm1, Lsm2, Lsm3, Lsm4, Lsm5, Lsm6, Lsm7, and Pat1, or orthologs thereof, that shows a strong binding preference for oligoadenylated RNAs over polyadenylated RNAs. May bind further associated proteins. Facilitates the deadenylation-dependent decapping of mRNA in the P-body thereby regulating mRNA decay and subsequent degradation by the 5' to 3' pathway.
Identifier: GO:1990726
Parent terms: is a Sm-like protein family complex
